Cell type: Myeloid progenitor cell, Blood
Species: Mus musculus
Database: CellMarker 2.0
Cell Ontology: CL:0000839
Papers: Controlled Cycling and Quiescence Enables Efficient HDR in Engraftment-Enriched Adult Hematopoietic Stem and Progenitor Cells. Cell reports 2020 (PMID 32877675) | A road map from single-cell transcriptome to patient classification for the immune response to trauma. JCI insight 2020 (PMID 33320841)
Tissue: Blood
Condition: normal

Marker genes (5):
- Mpo (myeloperoxidase): experiment (PMID 33320841)
- Ctsg (cathepsin G): experiment (PMID 33320841)
- Elane (elastase, neutrophil expressed): experiment (PMID 33320841)
- Cnrip1 (cannabinoid receptor interacting protein 1): experiment (PMID 32877675)
- Fcer1a (Fc receptor, IgE, high affinity I, alpha polypeptide): experiment (PMID 32877675)
